Organism: Mus musculus
Source: Enrichr library MGI Mammalian Phenotype Level 4 2024
Set type: genes associated with a phenotype
Resource: http://www.informatics.jax.org/

Genes (57):
- Actr5 (ARP5 actin-related protein 5)
- Afdn (afadin, adherens junction formation factor)
- Alg10 (ALG10 alpha-1,2-glucosyltransferase)
- Ankmy2 (ankyrin repeat and MYND domain containing 2)
- Apc (APC, WNT signaling pathway regulator)
- Atoh1 (atonal bHLH transcription factor 1)
- Atp1b3 (ATPase, Na+/K+ transporting, beta 3 polypeptide)
- Bmp4 (bone morphogenetic protein 4)
- Cacna2d2 (calcium channel, voltage-dependent, alpha 2/delta subunit 2)
- Ccnf (cyclin F)
- Chmp1a (charged multivesicular body protein 1A)
- Creld1 (cysteine-rich with EGF-like domains 1)
- Cyp26a1 (cytochrome P450, family 26, subfamily a, polypeptide 1)
- Dennd1a (DENN domain containing 1A)
- Dlc1 (deleted in liver cancer 1)
- Dync2li1 (dynein cytoplasmic 2 light intermediate chain 1)
- Egr1 (early growth response 1)
- Egr2 (early growth response 2)
- Fhod3 (formin homology 2 domain containing 3)
- Gbx2 (gastrulation brain homeobox 2)
- Glmn (glomulin, FKBP associated protein)
- Gnb1l (guanine nucleotide binding protein (G protein), beta polypeptide 1-like)
- Got2 (glutamatic-oxaloacetic transaminase 2, mitochondrial)
- Grhl2 (grainyhead like transcription factor 2)
- Gsx2 (GS homeobox 2)
- Hibch (3-hydroxyisobutyryl-Coenzyme A hydrolase)
- Hira (histone cell cycle regulator)
- Ift43 (intraflagellar transport 43)
- Ift88 (intraflagellar transport 88)
- Ipo9 (importin 9)
- Junb (jun B proto-oncogene, AP-1 transcription factor subunit)
- Lhx1 (LIM homeobox protein 1)
- Mafb (MAF bZIP transcription factor B)
- Nr6a1 (nuclear receptor subfamily 6, group A, member 1)
- Numb (NUMB endocytic adaptor protein)
- Olig2 (oligodendrocyte transcription factor 2)
- Otx2 (orthodenticle homeobox 2)
- Pax5 (paired box 5)
- Pigq (phosphatidylinositol glycan anchor biosynthesis, class Q)
- Pkdcc (protein kinase domain containing, cytoplasmic)
- Rad9a (RAD9 checkpoint clamp component A)
- Rdh10 (retinol dehydrogenase 10 (all-trans))
- Rnf31 (ring finger protein 31)
- Sass6 (SAS-6 centriolar assembly protein)
- Sfmbt2 (Scm-like with four mbt domains 2)
- Slc30a9 (solute carrier family 30 (zinc transporter), member 9)
- Slc35b4 (solute carrier family 35, member B4)
- Slc39a4 (solute carrier family 39 (zinc transporter), member 4)
- Smad2 (SMAD family member 2)
- Sox4 (SRY (sex determining region Y)-box 4)
- Sufu (SUFU negative regulator of hedgehog signaling)
- Taf12 (TATA-box binding protein associated factor 12)
- Tgif1 (TGFB-induced factor homeobox 1)
- Tulp3 (TUB like protein 3)
- Uqcc3 (ubiquinol-cytochrome c reductase complex assembly factor 3)
- Wnt1 (WNT family member 1)
- Zmym2 (zinc finger, MYM-type 2)

Gene list: Abnormal Hindbrain Development MP:0006108
